galactosylceramide metabolic process
Bos taurus, Gene Ontology annotations

The chemical reactions and pathways involving galactosylceramides, any compound formed by the replacement of the glycosidic hydroxyl group of a cyclic form of galactose by a ceramide group.

Identifier: GO:0006681
Synonyms: galactosylceramide metabolism
Parent terms: is a glycosylceramide metabolic process; is a galactolipid metabolic process
Child terms with annotated genes: galactosylceramide biosynthetic process (2); galactosylceramide catabolic process (1)
Aspect: biological process
Evidence codes: ISS sequence or structural similarity

Genes annotated directly (1):
- GAL3ST1 (galactose-3-O-sulfotransferase 1): involved in, ISS

Further genes annotated to more specific terms (2):
FA2H, GALC
